Organism: Homo sapiens
Source: miEAA, miRPathDB Reactome mature

microRNAs (3):
- hsa-miR-199a-5p
- hsa-miR-214-3p
- hsa-miR-6732-5p

microRNA set: ATF6 (ATF6-alpha) activates chaperone genes
